Organism: Homo sapiens
Source: ChEA3 tissue library, prostate
Content: genes co-expressed with the factor in samples of this tissue

Co-expressed genes (300):
TMEM178A, CREB3L4, TCEA3, GPR160, MLPH, SLC23A1, ITPKB, RERE, VIPR1, TMEM63A, RP11-39E3.5, NSUN7, POGZ, RNF144A, KCND3, TTC39A, RPL7P16, MCF2L, RP5-979D14.1, MAN1C1, RABL2A, AL049794.1, MZB1, ACSS1, CCDC149,
ELMOD3, D2HGDH, CTD-2275D10.2, CHDH, ANKS3, HEMK1, LRIG1, ZNF662, TPO, CPNE4, TARBP1, RCOR3, NEIL1, PTPN18, ELAPOR1, GREM2, BCL9, RPL17P17, KIF5C, POLN, ZNF875, ECHDC2, PTPN7, SLC27A1, FMO5,
AC020550.7, ERGIC1, CACNB2, LINGO4, STON1, SORBS2, FOSL1P1, FBXO42, NUDT9, SHE, ESRRG, CHRD, CUX2, ZNF366, RP11-567M21.3, DDI2, AMT, CRACR2A, RP11-568K15.1, SLC6A20, GTF2IRD2B, SUMF1, PXYLP1, OAZ3, PABPC1L2A,
PDE3B, C3orf62, RPL32P3, TSPYL3, DRC8, TTLL3, NUMA1, SYT7, SYT17, CSGALNACT1, RP11-517B11.6, PDZRN3, RP11-174F8.1, NOTCH2, PARD3B, RAB3B, SLC25A2, ADARB2, ALMS1P1, PPP1R3E, RSRP1, SPOCK1, SNTN, SLC25A45, AC138517.6,
TMCO4, TMEM79, ADRB1, RBM5, HDAC4, HAAO, CPA3, TRAPPC12, ICA1L, LRP2BP, CCDC40, MDM4, SLC35A3, P2RX4, C1orf115, FARP1, RP11-548K12.1, PPM1H, PKDCC, PAQR6, ATP8A1, SLAMF6, PRDX2P3, CRY2, SLC22A23,
BBS1, PNPLA7, C2, NOTCH2NLA, SLC45A3, HSD3BP3, DCAF8, ENOSF1, LRRN2, RP11-26H16.4, GHR, RP11-451H23.1, OR14L1, CATSPERG, ACP6, MTCO2P21, NBPF25P, NWD1, RP11-780M14.1, GPLD1, NBPF14, RP11-974F13.5, DIP2C-AS1, PLEKHH1, GABPB2,
FFAR2, PCDHGA8, MAPK10, TSPAN1, ZNF814, DACH1, TXNDC15, VPS13D, LCN15, RP11-332L8.1, GK5, CFL1P1, AC007679.4, B3GALT2, OR51E2, AHSA2P, RP11-454F8.2, PSMG4, TRIM66, TMPRSS11CP, KLK2, CTD-2522B17.8, IKBKB, RP11-483G21.3, RP11-798K23.5,
RPL7L1P10, RBM47, RP11-764I5.1, CBFA2T2, ENPP6, ANKMY1, MRPL57P3, NPHP3, FRMD4A, FBXO25, GRM6, HMGB3P3, DPY19L3, PARP8, PLXDC1, C3orf22, TESK2, ADH4, ATP2C1, AL590235.1, SEC31B, KHDC4, NRIP2, AC016894.1, MGAT4A,
ZNF439, RP11-346I3.2, GTF2IRD2, CFAP100, TVP23A, CTD-2195M15.1, TNK2, PROB1, TRPV6, F2RL2, FHIT, OGG1, ACCS, CTD-2015H6.2, GAPDHP47, RP11-83A24.1, RP11-447H19.4, SLC25A42, GTF2F2P1, UVSSA, VN1R13P, AP000687.1, PHYKPL, GUSBP6, MTCO3P9,
RP11-504P24.3, DDTP1, SNED1, FFAR1, CGNL1, ZNF619, RP11-492I2.1, HHAT, CCNL2P1, SIDT2, PRR34, ASAP3, TMEM150B, TRIM3, CASP16P, UNC5C, SPINK8, SATB1, RABL2B, SHC2, UBAP1L, WNK2, C1orf21, CFAP90, RPL7P18,
CD302, ICA1, ZNF626, SIDT1, FAM13C, WASH2P, SZT2, KATNIP, ARHGEF38, KRT8P29, CFAP221, ANKH, XBP1, PCDHGA3, SOX13, H6PD, CTDSP1, PCDHGB9P, KCNK12, RP11-175B9.2, PRDM7, RP1-130G2.1, CD34, C9orf152, LBH,
ZNF697, PPP1R12B, PPP1R13B, ILDR1, IQSEC1, PDHA1P1, RP11-122G18.9, VMAC, NBPF19, AC069213.4, CTC-447K7.1, ABAT, DET1, SHANK2, CHN2, KCTD18, CHP2, ZFP14, CRYBA2, THBS3, ELOCP21, CSAD, SLC25A27, CDC42P5, IL1R1

Transcription factor: RORC (RAR related orphan receptor C)
